Organism: Homo sapiens
Source: Enrichr library COVID-19 Related Gene Sets 2021
Set type: gene sets from coronavirus studies: infection signatures, host interactors and screen hits
Resource: https://maayanlab.cloud/covid19/

Genes (44):
ACKR5, AMER2, AQP12B, ATP8A2, CCDC62, CD300LG, CDC14A, CKMT2, CR2, CTNNA2, DDI2, DEFA3, DPYS, ESM1, FBF1, FGL1, FRMD1, GLI1, GOLGA6C, ILDR1, KCNA10, LINC03103, LTA, LTF, MBLAC2,
MOGAT1, MSX1, MYO3A, NLRP4, NWD2, OLFM4, OR52K2, OTP, PCDH10, PCDHGB1, SBSPON, SEC14L5, SP5, TCEAL2, TGFB3, WFDC8, ZNF208, ZNF479, ZNG1F

Gene set: SARS perturbation; 69 Down Genes from GEN3VA; Human airway epithelium (HAE) cells; Accession: GSE47961 Platform: GPL6480; Entry 5
Study: GSE47961
